Organism: Homo sapiens
Source: Harmonizome dataset HPO Gene-Disease Associations
Set type: phenotype
Association: gene-phenotype associations by mapping disease genes to disease phenotypes
Measurement: association by data aggregation

Genes (30):
ASXL1, BCR, BMP2, BMPR1B, CD96, CRKL, DHCR7, FBN2, FLNA, GDF5, HOXA13, HOXD13, HRAS, LIFR, MAPK1, MYBPC1, MYH3, PAX3, RAB3GAP1, RAB3GAP2, SALL1, SHOX, SLC26A2, SLCO5A1, SULF1,
TBX22, TNNI2, TNNT3, TPM2, WNT7A

Gene set: ulnar deviation of finger
Bending or curvature of a finger toward the ulnar side (i.e., away from the thumb). The deviation is at the metacarpal-phalangeal joint, and this finding is distinct from clinodactyly. (Human Phenotype Ontology, HP_0009465)
Link: http://compbio.charite.de/hpoweb/showterm?id=HP:0009465
